heart development (GO:0007507)
Danio rerio, FishEnrichr library GO Biological Process 2018

Set type: genes annotated to a Gene Ontology biological process

Genes (51):
- synpo2lb (synaptopodin 2-like b)
- aplnra (apelin receptor a)
- rap1b (RAP1B, member of RAS oncogene family)
- smyd2a (SET and MYND domain containing 2a)
- rtf1 (RTF1 homolog, Paf1/RNA polymerase II complex component)
- fxr1 (FMR1 autosomal homolog 1)
- gata1a (GATA binding protein 1a)
- synpo2la (synaptopodin 2-like a)
- slc2a12 (solute carrier family 2 member 12)
- pdcd10a (programmed cell death 10a)
- smarca4a (SWI/SNF related BAF chromatin remodeling complex subunit ATPase 4a)
- gna12a (G protein subunit alpha 12a)
- rargb (retinoic acid receptor, gamma b)
- apc (APC regulator of WNT signaling pathway)
- hand2 (heart and neural crest derivatives expressed 2)
- ttc9c (tetratricopeptide repeat domain 9C)
- shha (sonic hedgehog signaling molecule a)
- noto (notochord homeobox)
- lpar3 (lysophosphatidic acid receptor 3)
- catip (ciliogenesis associated TTC17 interacting protein)
- mef2ca (myocyte enhancer factor 2ca)
- pdcd10b (programmed cell death 10b)
- nup54 (nucleoporin 54)
- tcf7l1a (transcription factor 7 like 1a)
- hspb7 (heat shock protein family B (small) member 7)
- myl7 (myosin, light chain 7, regulatory)
- ttn.2 (titin, tandem duplicate 2)
- esco2 (establishment of sister chromatid cohesion N-acetyltransferase 2)
- kdm6al (lysine (K)-specific demethylase 6A, like)
- odad2 (outer dynein arm docking complex subunit 2)
- isl1a (ISL LIM homeobox 1a)
- dnah5l (dynein, axonemal, heavy chain 5 like)
- gata1b (GATA binding protein 1b)
- nf1b (neurofibromin 1b)
- fgf8a (fibroblast growth factor 8a)
- tek (TEK tyrosine kinase, endothelial)
- mef2cb (myocyte enhancer factor 2cb)
- popdc1 (popeye domain cAMP effector 1)
- pard6gb (par-6 family cell polarity regulator gamma b)
- apln (apelin)
- cdca8 (cell division cycle associated 8)
- tcf7l1b (transcription factor 7 like 1b)
- map3k3 (mitogen-activated protein kinase kinase kinase 3)
- aldh1l1 (aldehyde dehydrogenase 1 family, member L1)
- nf1a (neurofibromin 1a)
- dzip1 (DAZ interacting zinc finger protein 1)
- smyd2b (SET and MYND domain containing 2b)
- kctd10 (potassium channel tetramerization domain containing 10)
- dhfr (dihydrofolate reductase)
- mmd2a (monocyte to macrophage differentiation-associated 2a)
- ldb3a (LIM domain binding 3a)
